Gene list: CXCL14
Species: Homo sapiens
Database: Harmonizome dataset Pathway Commons Protein-Protein Interactions
Description: chemokine (C-X-C motif) ligand 14. This antimicrobial gene belongs to the cytokine gene family which encode secreted proteins involved in immunoregulatory and inflammatory processes. The protein encoded by this gene is structurally related to the CXC (Cys-X-Cys) subfamily of cytokines. Members of this subfamily are characterized by two cysteines separated by a single amino acid. This cytokine displays chemotactic activity for monocytes but not for lymphocytes, dendritic cells, neutrophils or macrophages. It has been implicated that this cytokine is involved in the homeostasis of monocyte-derived macrophages rather than in inflammation. [provided by RefSeq, Sep 2014] (NCBI Entrez Gene Database, 9547)
Link: http://www.ncbi.nlm.nih.gov/gene/9547
Set type: interacting protein
Association: protein-protein associations from low-throughput or high-throughput protein-protein interaction data
Measurement: association by data aggregation

Genes (3):
- REL (REL proto-oncogene, NF-kB subunit)
- CXCR4 (C-X-C motif chemokine receptor 4)
- APP (amyloid beta precursor protein)
